Organism: Candida albicans SC5314
Source: Gene Ontology annotations
Aspect: biological process
Evidence codes: IBA biological aspect of ancestor; IEA electronic annotation

Genes annotated directly (3):
- CAALFM_C110630CA (uncharacterized protein): acts upstream of or within, IEA
- CAALFM_C407220CA (cohesin-loading factor complex subunit): acts upstream of or within, IEA
- SNF2 (SWI/SNF catalytic subunit): acts upstream of or within, IEA

Genes annotated directly: involved in, IBA (6):
- ECO1
- PDS5 (Pds5p)
- MCD1 (kleisin alpha)
- SMC3 (cohesin subunit)
- NAT5 (peptide alpha-N-acetyltransferase subunit)
- REC8

Further genes annotated to more specific terms (1):
- DCC1 (Dcc1p)

GO term: mitotic sister chromatid cohesion
The cell cycle process in which the sister chromatids of a replicated chromosome are joined along the entire length of the chromosome, from their formation in S phase through metaphase during a mitotic cell cycle. This cohesion cycle is critical for high fidelity chromosome transmission.
Identifier: GO:0007064
Parent terms: is a sister chromatid cohesion
Child terms with annotated genes: establishment of mitotic sister chromatid cohesion (1); maintenance of mitotic sister chromatid cohesion (1)
